muscular dystrophy-dystroglycanopathy type B14
Rattus norvegicus, Alliance of Genome Resources disease annotations

A muscular dystrophy-dystroglycanopathy type B that has material basis in homozygous or compound heterozygous mutation in the GMPPB gene on chromosome 3p21.31.

Identifier: DOID:0112377
Synonyms: congenital muscular dystrophy, GMPPB-related; MDDGB14; Muscular Dystrophy-Dystroglycanopathy (Congenital with Impaired Intellectual Development), type B, 14; MUSCULAR DYSTROPHY-DYSTROGLYCANOPATHY (CONGENITAL WITH INTELLECTUAL DISABILITY), TYPE B14; muscular dystrophy-dystroglycanopathy (congenital with mental retardation), type B, 14
Parent terms: is a autosomal recessive limb-girdle muscular dystrophy; is a muscular dystrophy-dystroglycanopathy type B; is a intellectual disability
Evidence codes: IEA electronic annotation

Associated genes (1):
- Gmppb (GDP-mannose pyrophosphorylase B): implicated via orthology, IEA based on GMPPB (Hsa)
